Organism: Mus musculus
Source: MSigDB 2026.2.Mm, Mammalian Phenotype Ontology

Members (6):
- Cacnb3 (calcium channel, voltage-dependent, beta 3 subunit)
- Mapt (microtubule-associated protein tau)
- Ncor1 (nuclear receptor co-repressor 1)
- Nos3 (nitric oxide synthase 3, endothelial cell)
- Nqo2 (N-ribosyldihydronicotinamide quinone reductase 2)
- Rgs14 (regulator of G-protein signaling 14)

Gene set: MP_ENHANCED_LONG_TERM_OBJECT_RECOGNITION_MEMORY
enhancement of the long-term memory for objects that is consolidated over hours and days after training
Exact source: MP:0014368
